Lucilia cuprina: curated Gene Ontology annotations
Source: UniProt-GOA
Evidence codes: IDA direct assay; ISS sequence or structural similarity

defense response to Gram-positive bacterium (biological process, GO:0050830)
- B3EWY5 (Lucifensin): involved in, IDA PMID:23802451

defense response to virus (biological process, GO:0051607)
- P0DV12 (Cyclic GMP-AMP synthase-like receptor): involved in, ISS

immune response involved in response to exogenous dsRNA (biological process, GO:1902615)
- P0DV12: involved in, IDA PMID:34261127

3',2'-cyclic GMP-AMP synthase activity (molecular function, GO:0140700)
- P0DV12: enables, ISS

chitin binding (molecular function, GO:0008061)
- P91745 (Peritrophin-48): enables, IDA PMID:9639876

double-stranded RNA binding (molecular function, GO:0003725)
- P0DV12: enables, IDA PMID:34261127

structural constituent of peritrophic membrane (molecular function, GO:0016490)
- Q9BMG0 (Peritrophin-15): enables, IDA PMID:11278497

chitin-based extracellular matrix (cellular component, GO:0062129)
- Q9BMG0: located in, IDA PMID:11278497

extracellular region (cellular component, GO:0005576)
- B3EWY5: located in, IDA PMID:23802451
